# negative regulation of leukocyte apoptotic process

Organism: Homo sapiens
Source: Harmonizome dataset GO Biological Process Annotations 2023
Set type: biological process
Association: gene-biological process associations from curated gene annotations
Measurement: association by literature curation

Any process that stops, prevents, or reduces the frequency, rate or extent of leukocyte apoptotic process. (Gene Ontology, GO_2000107)

Genes (12):
- AXL (AXL receptor tyrosine kinase)
- CCL19 (C-C motif chemokine ligand 19)
- CCL21 (C-C motif chemokine ligand 21)
- CCR7 (C-C motif chemokine receptor 7)
- CXCL12 (C-X-C motif chemokine ligand 12)
- GAS6 (growth arrest specific 6)
- HCLS1 (hematopoietic cell-specific Lyn substrate 1)
- IRF7 (interferon regulatory factor 7)
- LILRB1 (leukocyte immunoglobulin like receptor B1)
- MERTK (MER proto-oncogene, tyrosine kinase)
- NOD2 (nucleotide binding oligomerization domain containing 2)
- SELENOS (selenoprotein S)

Link: http://amigo.geneontology.org/amigo/term/GO_2000107
